peeling skin syndrome 2
Rattus norvegicus, Alliance of Genome Resources disease annotations

A peeling skin syndrome that has material basis in homozygous or compound heterozygous mutation in the TGM5 gene on chromosome 15q15.2.

Identifier: DOID:0070521
Synonyms: acral peeling skin syndrome; APSS; peeling skin syndrome, acral type; PSS2; TGM5-RELATED CONDITION; TGM5-RELATED DISORDERS
Parent terms: is a peeling skin syndrome
Evidence codes: IEA electronic annotation

Associated genes (1):
- Tgm5 (transglutaminase 5): implicated via orthology, IEA based on TGM5 (Hsa)
